# bubble DNA binding

Organism: Candidozyma auris
Source: Gene Ontology annotations
Aspect: molecular function
Evidence codes: IEA electronic annotation

Binding to DNA segment that contains a bubble. A bubble occurs when DNA contains a region of unpaired, single-stranded DNA flanked on both sides by regions of paired, double-stranded DNA.

Genes annotated directly (1):
- B9J08_003287: enables, IEA

Identifier: GO:0000405
Parent terms: is a DNA secondary structure binding
